Organism: Homo sapiens
Source: Harmonizome dataset GO Biological Process Annotations 2023
Set type: biological process
Association: gene-biological process associations from curated gene annotations
Measurement: association by literature curation

Genes (14):
- AGMO (alkylglycerol monooxygenase)
- AGPS (alkylglycerone phosphate synthase)
- DHRS7B (dehydrogenase/reductase 7B)
- FAR1 (fatty acyl-CoA reductase 1)
- GNPAT (glyceronephosphate O-acyltransferase)
- LIPE (lipase E, hormone sensitive type)
- NCEH1 (neutral cholesterol ester hydrolase 1)
- PAFAH1B1 (platelet activating factor acetylhydrolase 1b regulatory subunit 1)
- PEDS1 (plasmanylethanolamine desaturase 1)
- PEX7 (peroxisomal biogenesis factor 7)
- PLA2G6 (phospholipase A2 group VI)
- PLA2G7 (phospholipase A2 group VII)
- PLAAT3 (phospholipase A and acyltransferase 3)
- TMEM86B (transmembrane protein 86B)

Gene set: ether lipid metabolic process
The chemical reactions and pathways involving ether lipids, lipids that contain (normally) one lipid alcohol in ether linkage to one of the carbon atoms (normally C-1) of glycerol. (Gene Ontology, GO_0046485)
Link: http://amigo.geneontology.org/amigo/term/GO_0046485
